Endosomes (subcellular location)
Homo sapiens, Human Protein Atlas

Genes (16):
ACAP2 ANKFY1 CLTA CLTC GRN HGS RAB5C RPS6KC1 SNX1 SNX2 SNX6 TFRC TMEM106B TMEM192 VPS26A VPS35
